Lung diseases
Homo sapiens, DisGeNET, curated associations

UMLS: C0024115
Class: Disease or Syndrome

Associated genes (78):
- SERPINA1 (serpin family A member 1): score 0.60; CTD, GENOMICS_ENGLAND; 1 papers
- SFTPB (surfactant protein B): score 0.60; CTD; 1 papers
- TGFB1 (transforming growth factor beta 1): score 0.60; CTD; 1 papers
- TNF (tumor necrosis factor): score 0.60; CTD; 1 papers
- ACE (angiotensin I converting enzyme): score 0.56; CTD; 1 papers
- SCNN1B (sodium channel epithelial 1 subunit beta): score 0.53; CTD, GENOMICS_ENGLAND; 1 papers
- SCNN1A (sodium channel epithelial 1 subunit alpha): score 0.51; CTD, GENOMICS_ENGLAND; 2 papers
- MPO (myeloperoxidase): score 0.37; CTD; 1 papers
- TERT (telomerase reverse transcriptase): score 0.37; GENOMICS_ENGLAND; 1 papers
- VEGFA (vascular endothelial growth factor A): score 0.37; CTD; 1 papers
- PTGS2 (prostaglandin-endoperoxide synthase 2): score 0.36; CTD; 1 papers
- NKX2-1 (NK2 homeobox 1): score 0.36; CTD; 1 papers
- SCGB1A1 (secretoglobin family 1A member 1): score 0.35; CTD; 1 papers
- IL13 (interleukin 13): score 0.34; CTD; 1 papers
- ADRB2 (adrenoceptor beta 2): score 0.33; CTD; 1 papers
- HIF1A (hypoxia inducible factor 1 subunit alpha): score 0.33; CTD; 1 papers
- STAT3 (signal transducer and activator of transcription 3): score 0.33; GENOMICS_ENGLAND; 0 papers
- A2M (alpha-2-macroglobulin): score 0.32; CTD; 1 papers
- ADRA2B (adrenoceptor alpha 2B): score 0.32; CTD; 1 papers
- ELN (elastin): score 0.32; GENOMICS_ENGLAND; 0 papers
- SOD2 (superoxide dismutase 2): score 0.32; CTD; 1 papers
- AP3B1 (adaptor related protein complex 3 subunit beta 1): score 0.32; GENOMICS_ENGLAND; 1 papers
- CCN2 (cellular communication network factor 2): score 0.31; CTD; 2 papers
- ENG (endoglin): score 0.31; GENOMICS_ENGLAND; 0 papers
- FOXA2 (forkhead box A2): score 0.31; CTD; 1 papers
- HPS1 (HPS1 biogenesis of lysosomal organelles complex 3 subunit 1): score 0.31; GENOMICS_ENGLAND; 1 papers
- IGF1R (insulin like growth factor 1 receptor): score 0.31; CTD; 2 papers
- KIT (KIT proto-oncogene, receptor tyrosine kinase): score 0.31; CTD; 1 papers
- SCNN1G (sodium channel epithelial 1 subunit gamma): score 0.31; GENOMICS_ENGLAND; 0 papers
- GSTO1 (glutathione S-transferase omega 1): score 0.31; CTD; 1 papers
- UCN3 (urocortin 3): score 0.31; CTD; 1 papers
- FLCN (folliculin): score 0.31; GENOMICS_ENGLAND; 0 papers
- BST1 (bone marrow stromal cell antigen 1): score 0.30; CTD; 1 papers
- ADGRE5 (adhesion G protein-coupled receptor E5): score 0.30; CTD; 1 papers
- CRHR2 (corticotropin releasing hormone receptor 2): score 0.30; CTD; 1 papers
- DNAH5 (dynein axonemal heavy chain 5): score 0.30; GENOMICS_ENGLAND; 0 papers
- EDN3 (endothelin 3): score 0.30; GENOMICS_ENGLAND; 0 papers
- GDNF (glial cell derived neurotrophic factor): score 0.30; GENOMICS_ENGLAND; 0 papers
- IGF2R (insulin like growth factor 2 receptor): score 0.30; CTD; 2 papers
- INSR (insulin receptor): score 0.30; CTD; 2 papers
- LDHC (lactate dehydrogenase C): score 0.30; CTD; 1 papers
- SMAD9 (SMAD family member 9): score 0.30; GENOMICS_ENGLAND; 0 papers
- MMP8 (matrix metallopeptidase 8): score 0.30; CTD; 1 papers
- PCSK5 (proprotein convertase subtilisin/kexin type 5): score 0.30; CTD; 1 papers
- PDGFA (platelet derived growth factor subunit A): score 0.30; CTD; 1 papers
- PDGFRA (platelet derived growth factor receptor alpha): score 0.30; CTD; 1 papers
- PRKDC (protein kinase, DNA-activated, catalytic subunit): score 0.30; CTD; 1 papers
- PTHLH (parathyroid hormone like hormone): score 0.30; CTD; 1 papers
- PTH1R (parathyroid hormone 1 receptor): score 0.30; CTD; 1 papers
- RET (ret proto-oncogene): score 0.30; GENOMICS_ENGLAND; 0 papers
- THAS (thoracoabdominal syndrome): score 0.30; CTD; 1 papers
- LTBP4 (latent transforming growth factor beta binding protein 4): score 0.30; GENOMICS_ENGLAND; 0 papers
- DNAH11 (dynein axonemal heavy chain 11): score 0.30; GENOMICS_ENGLAND; 0 papers
- PHOX2B (paired like homeobox 2B): score 0.30; GENOMICS_ENGLAND; 0 papers
- SPRY2 (sprouty RTK signaling antagonist 2): score 0.30; CTD; 1 papers
- IRX5 (iroquois homeobox 5): score 0.30; CTD; 1 papers
- KLF2 (KLF transcription factor 2): score 0.30; CTD; 1 papers
- FBLN5 (fibulin 5): score 0.30; GENOMICS_ENGLAND; 0 papers
- CLEC4E (C-type lectin domain family 4 member E): score 0.30; CTD; 1 papers
- DNAI1 (dynein axonemal intermediate chain 1): score 0.30; GENOMICS_ENGLAND; 0 papers
- AFF4 (ALF transcription elongation factor 4): score 0.30; CTD; 1 papers
- EFEMP2 (EGF-like fibulin extracellular matrix protein 2): score 0.30; GENOMICS_ENGLAND; 0 papers
- NME8 (NME/NM23 family member 8): score 0.30; GENOMICS_ENGLAND; 0 papers
- DNAAF2 (dynein axonemal assembly factor 2): score 0.30; GENOMICS_ENGLAND; 0 papers
- STRA6 (signaling receptor and transporter of retinol STRA6): score 0.30; CTD; 1 papers
- DNAI2 (dynein axonemal intermediate chain 2): score 0.30; GENOMICS_ENGLAND; 0 papers
- IRX3 (iroquois homeobox 3): score 0.30; CTD; 1 papers
- IRX1 (iroquois homeobox 1): score 0.30; CTD; 1 papers
- DOCK8 (dedicator of cytokinesis 8): score 0.30; GENOMICS_ENGLAND; 0 papers
- DNAL1 (dynein axonemal light chain 1): score 0.30; GENOMICS_ENGLAND; 0 papers
- CRISPLD2 (cysteine rich secretory protein LCCL domain containing 2): score 0.30; CTD; 1 papers
- HPS4 (HPS4 biogenesis of lysosomal organelles complex 3 subunit 2): score 0.30; GENOMICS_ENGLAND; 1 papers
- DNAAF1 (dynein axonemal assembly factor 1): score 0.30; GENOMICS_ENGLAND; 0 papers
- IRX2 (iroquois homeobox 2): score 0.30; CTD; 1 papers
- RSPH9 (radial spoke head component 9): score 0.30; GENOMICS_ENGLAND; 0 papers
- ELMOD2 (ELMO domain containing 2): score 0.30; GENOMICS_ENGLAND; 1 papers
- CLEC4D (C-type lectin domain family 4 member D): score 0.30; CTD; 1 papers
- RSPH4A (radial spoke head component 4A): score 0.30; GENOMICS_ENGLAND; 0 papers
